Organism: Gallus gallus
Source: Gene Ontology annotations
Aspect: biological process
Evidence codes: IBA biological aspect of ancestor; IEA electronic annotation; IMP mutant phenotype; ISS sequence or structural similarity

Genes annotated directly (11):
- TMEM231 (transmembrane protein 231): involved in, ISS; IBA; IEA
- PCM1 (pericentriolar material 1): involved in, IEA; ISS
- FOPNL (FGFR1OP N-terminal like): involved in, IBA; IEA; ISS
- TMEM237 (transmembrane protein 237): involved in, IBA; IEA; ISS
- GSN (gelsolin): involved in, IEA; ISS
- CEP41 (centrosomal protein 41): involved in, IBA; IEA; ISS
- TMEM17 (transmembrane protein 17): involved in, IEA; ISS
- SEPTIN2L (septin 2 like): involved in, ISS
- CFAP20 (cilia and flagella associated protein 20): involved in, ISS
- TALPID3: involved in, IMP PMID:19144723; IBA
- FBF1 (Fas binding factor 1): involved in, IEA; IBA; ISS

Genes annotated directly: involved in, IEA (59):
WDR34 FHDC1 LRRC45 CCDC65 IFT172 ALPK1 MICALL1 KIAA0753 NEK1 OFD1 FOXJ1 WDR90 KIF24 CC2D2A LOC107049033 UBXN10 STK36 TEKT1 NDUFAF2 PTPN23 IFT43 HOATZ BBIP1 DNAAF1 KIF27
NUDCD3 CFAP221 CFAP58 ARMC9 NME7 SNAP29 PLK4 KIF3B PRICKLE1 NPHP3 IFT140 RAB23 IFT74 CEP290 OCRL ADAMTS9 SPAG16 AHI1 IFT122 FAM161A TEKT3 TCTEX1D2 RAB17 IFT81 RAB34
KCTD10 EXOC4 ADAMTS20 ARL13B CCNO SSX2IP RPGR WDR11 ATP6V1D

Genes annotated directly: involved in, IBA (35):
A0A8V0ZFQ1, A0A8V1A166, ABLIM1, ABLIM3, ARL2, ATXN10, BBS5, BBS7, C1HXORF59, C2CD3, CCDC57, CCDC96, CDC14A, CDC14B, CENPJ, CEP126, CFAP161, CFAP70, CPLANE1, DISC1, DNMBP, DUSP23, EHD4, IFT46, IQUB,
KIF2A, LOC107049991, RAB8A, RILP, RILPL1, RILPL2, TCP10, TCTN3, TRAF3IP1, TTC39C

Genes annotated directly: involved in, IBA; IEA (41):
SEPTIN2 DZIP1L CEP83 CEP162 BBS4 TA3 TMEM138 PIBF1 CFAP54 KIF3C PARVA TTBK2 RFX2 TXNDC15 CCDC28B CFAP263 POC1A CCDC66 EHD3 UNC119B CEP250 ICK CEP164 B9D1 TEKT2
IFT52 SCLT1 IFT20 POC1B TCTN2 ASAP1 DCDC2 DZIP1 WDR60 TBC1D31 TCTN1 TEKT5 A0A8V1ABB1 MAFIP MKS1 FAM149B1

Genes annotated directly: involved in, IEA; IBA (9):
- CEP70 (centrosomal protein 70)
- CEP89 (centrosomal protein 89)
- CIBAR1 (CBY1 interacting BAR domain containing 1)
- INTU (inturned planar cell polarity protein)
- IQCB1 (IQ motif containing B1)
- MKKS (MKKS centrosomal shuttling protein)
- PTPDC1 (protein tyrosine phosphatase domain containing 1)
- TMEM67 (transmembrane protein 67)
- WDR35 (WD repeat domain 35)

Further genes annotated to more specific terms (84):
- A0A8V0YC42
- A0A8V0YE07
- ARL13A (ADP ribosylation factor like GTPase 13A)
- ARMC2 (armadillo repeat containing 2)
- BBS2 (Bardet-Biedl syndrome 2)
- CCDC103 (coiled-coil domain containing 103)
- CCDC146 (coiled-coil domain containing 146)
- CCDC39 (coiled-coil domain containing 39)
- CCDC40 (coiled-coil domain containing 40)
- CCDC63 (coiled-coil domain containing 63)
- CEP131 (centrosomal protein 131)
- CFAP206 (cilia and flagella associated protein 206)
- CFAP43 (cilia and flagella associated protein 43)
- CFAP44 (cilia and flagella associated protein 44)
- CFAP61 (cilia and flagella associated protein 61)
- CFAP65 (cilia and flagella associated protein 65)
- CFAP97D1 (CFAP97 domain containing 1)
- CSNK1D (casein kinase 1 delta)
- DAW1
- DCX (doublecortin)
- DNAAF2
- DNAAF5
- DNAH1 (dynein axonemal heavy chain 1)
- DNAH12 (dynein, axonemal, heavy chain 12)
- DNAH17 (dynein axonemal heavy chain 17)
- DNAH3 (dynein axonemal heavy chain 3)
- DNAH5L (dynein axonemal heavy chain 5-like)
- DNAH7 (dynein axonemal heavy chain 7)
- DNAH8 (dynein axonemal heavy chain 8)
- DNAI1 (dynein axonemal intermediate chain 1)
- DNAI2 (dynein axonemal intermediate chain 2)
- DNAJB13 (DnaJ heat shock protein family (Hsp40) member B13)
- DNAL1 (dynein axonemal light chain 1)
- DNALI1 (dynein axonemal light intermediate chain 1)
- DRC1 (dynein regulatory complex subunit 1)
- DRC7 (dynein regulatory complex subunit 7)
- DYL1 (dynein light chain 1 cytoplasmic)
- DYL2 (dynein light chain 2 cytoplasmic)
- DYNC2LI1 (dynein cytoplasmic 2 light intermediate chain 1)
- ENKD1 (enkurin domain containing 1)
- FUZ (fuzzy planar cell polarity protein)
- GAS8 (growth arrest specific 8)
- GORAB (golgin, RAB6 interacting)
- HYDIN (HYDIN, axonemal central pair apparatus protein)
- IFT57 (intraflagellar transport 57)
- IFT88 (intraflagellar transport 88)
- IQCG (IQ motif containing G)
- JHY (junctional cadherin complex regulator)
- KCNF1 (potassium voltage-gated channel modifier subfamily F member 1)
- KCNQ1 (potassium voltage-gated channel subfamily Q member 1)
- LOC100858984 (dynein light chain 2, cytoplasmic-like)
- LOC100858995 (transmembrane protein 17-like)
- LRGUK (leucine rich repeats and guanylate kinase domain containing)
- LRRC23 (leucine rich repeat containing 23)
- LRRC46 (leucine rich repeat containing 46)
- LRRC6 (leucine rich repeat containing 6)
- LRRIQ1 (leucine rich repeats and IQ motif containing 1)
- MAATS1 (MYCBP associated and testis expressed 1)
- MCIDAS (multiciliate differentiation and DNA synthesis associated cell cycle protein)
- MEIG1 (meiosis/spermiogenesis associated 1)
- MNS1 (meiosis specific nuclear structural 1)
- NPHP1 (nephrocystin 1)
- PIERCE1 (piercer of microtubule wall 1)
- PIH1D3 (PIH1 domain containing 3)
- RPGRIP1L (RPGRIP1 like)
- RSG1 (REM2 and RAB like small GTPase 1)
- RSPH1 (radial spoke head 1 homolog)
- RSPH9 (radial spoke head component 9)
- SPACA9 (sperm acrosome associated 9)
- SPAG17 (sperm associated antigen 17)
- SPATA6 (spermatogenesis associated 6)
- SPEF2 (sperm flagellar 2)
- TBC1D32 (TBC1 domain family member 32)
- TMEM80 (transmembrane protein 80)
- TPGS1 (tubulin polyglutamylase complex subunit 1)
- TTC12 (tetratricopeptide repeat domain 12)
- TTC8 (tetratricopeptide repeat domain 8)
- TTLL1 (tubulin tyrosine ligase like 1)
- TTLL5 (tubulin tyrosine ligase like 5)
- WDR44 (WD repeat domain 44)
- WDR63 (WD repeat domain 63)
- WDR78 (WD repeat domain 78)
- ZMYND10 (zinc finger MYND-type containing 10)
- ZMYND12 (zinc finger MYND-type containing 12)

GO term: cilium assembly
The assembly of a cilium, a specialized eukaryotic organelle that consists of a filiform extrusion of the cell surface. Each cilium is bounded by an extrusion of the cytoplasmic membrane, and contains a regular longitudinal array of microtubules, anchored basally in a centriole.
Identifier: GO:0060271
Synonyms: ciliogenesis; cilium formation; microtubule-based flagellum assembly
Parent terms: is a cilium organization; is a organelle assembly; is a plasma membrane bounded cell projection assembly
Child terms with annotated genes: axoneme assembly (66); intraciliary transport involved in cilium assembly (6); motile cilium assembly (43); cytosolic ciliogenesis (3); ciliary transition zone assembly (2); non-motile cilium assembly (29)
